microRNA set: ubiquitin ligase complex scaffold activity (GO:0160072)
Species: Homo sapiens
Database: miEAA, GO Annotations indirect mature

microRNAs (28):
hsa-miR-27b-3p, hsa-let-7b-5p, hsa-miR-411-5p, hsa-miR-379-3p, hsa-miR-3149, hsa-miR-1301-3p, hsa-miR-100-5p, hsa-miR-5692a, hsa-miR-4735-5p, hsa-miR-151a-5p, hsa-miR-544b, hsa-miR-2681-5p, hsa-miR-27a-3p, hsa-miR-6832-5p, hsa-miR-4775, hsa-miR-590-3p, hsa-miR-6086, hsa-miR-1976, hsa-miR-4282, hsa-miR-3123, hsa-miR-548c-3p, hsa-miR-197-3p, hsa-miR-493-3p, hsa-miR-1200, hsa-miR-4324,
hsa-miR-377-5p, hsa-miR-6761-5p, hsa-miR-655-5p
